hearing loss, autosomal dominant 78
Homo sapiens, GenCC gene-disease validity submissions

Identifier: MONDO:0033665

Genes (1):
- SLC12A2 (solute carrier family 12 member 2): strong (autosomal dominant, Labcorp Genetics (formerly Invitae)) PMID:32294086
